# Spemann organizer formation at the anterior end of the primitive streak

Organism: Rattus norvegicus
Source: Gene Ontology annotations
Aspect: biological process
Evidence codes: ISO sequence orthology

Formation of the specialized region at the anterior end of the primitive streak of the embryo that acts as the main signaling center establishing the body plan.

Genes annotated directly (1):
- Wnt3 (Wnt family member 3): acts upstream of or within, ISO

Identifier: GO:0060064
Synonyms: Spemann's organizer formation at the anterior end of the primitive streak
Parent terms: is a Spemann organizer formation
